chronic b-cell leukemias; leukemia, lymphocytic, chronic, b-cell
Homo sapiens, Harmonizome dataset GAD Gene-Disease Associations

disease cluster belonging to disease group cancer (Genetic Association Database)

Set type: disease
Association: gene-disease associations curated from genetic association studies
Measurement: genetic association by data aggregation from genome-wide association and other genetic association studies

Genes (8):
BAX, GSTM1, GSTP1, GSTT1, HLA-DRB1, MDM2, MTHFR, TP53
